Disease: brachydactyly type A1
Species: Danio rerio
Database: Alliance of Genome Resources disease annotations
Description: A brachydactyly characterized by rudimentary or fused middle phalanges of all the digits and shortened proximal phalanges of the thumbs and big toes.
Identifier: DOID:0110964
Synonyms: BDA1; Farabee-Type Brachydactyly; SHORT STATURE WITH NONSPECIFIC SKELETAL ABNORMALITIES 2; SNSK2
Parent terms: is a brachydactyly; is a autosomal dominant disease; is a Short stature with nonspecific skeletal abnormalities
Child terms with annotated genes: brachydactyly type A1C (1); brachydactyly type A1D (2)
Evidence codes: IEA electronic annotation

Associated genes (3):
- ihha (Indian hedgehog signaling molecule a): implicated via orthology, IEA based on IHH (Hsa), Ihh (Mmu)
- gdf5 (growth differentiation factor 5): implicated via orthology, IEA based on GDF5 (Hsa)
- ihhb (Indian hedgehog signaling molecule b): implicated via orthology, IEA based on IHH (Hsa), Ihh (Mmu)

Further genes annotated to more specific terms (2):
bmpr1ba, bmpr1bb
